# Macrophages, Tibial articular cartilages

Organism: Homo sapiens
Source: singleCellBase
Tissue: Tibial articular cartilages

Markers, PMID 32616761 (4):
- TLR2 (toll like receptor 2)
- HLA-DQA2 (major histocompatibility complex, class II, DQ alpha 2)
- HLA-DQA1 (major histocompatibility complex, class II, DQ alpha 1)
- OLR1 (oxidized low density lipoprotein receptor 1)

Markers, PMID 32616761 (4):
- CD163 (CD163 molecule)
- FCGR3A (Fc gamma receptor IIIa)
- SIGLEC1 (sialic acid binding Ig like lectin 1)
- CD14 (CD14 molecule)

Papers: Synovial cell cross-talk with cartilage plays a major role in the pathogenesis of osteoarthritis
